Pathway: Sufentanil Action Pathway
Species: Homo sapiens
Database: PathWhiz, Enrichment Map gene sets
Identifier: PW000423

Genes (30):
ADRA1A, ATP1A1, ATP1A2, ATP1A3, ATP1A4, ATP1B1, ATP1B2, ATP1B3, ATP1B4, CACNA1A, CACNA2D2, CACNB1, CHRNA4, CHRNB2, DRD1, FXYD2, GRIN1, GRIN2A, GRIN3A, HTR1A, KCND2, KCNIP2, OPRM1, PCSK2, POMC,
SCN10A, SCN1B, SLC6A2, SLC6A3, SLC6A4
